PMC9389773-12943 2022 1635 MOESM3 ESM.xlsx-s3432 FLT3-ITD-Unnamed 6 FLT3
Homo sapiens, Enrichr library Rummagene kinases

Study: PMC9389773
Set type: gene sets mined from supplementary tables of open-access papers
Resource: https://rummagene.com/

Genes (26):
- AMFR (autocrine motility factor receptor)
- DCX (doublecortin)
- DNMT3A (DNA methyltransferase 3 alpha)
- FAT3 (FAT atypical cadherin 3)
- FAXC (failed axon connections homolog, metaxin like GST domain containing)
- FLT3 (fms related receptor tyrosine kinase 3)
- HR (HR lysine demethylase and nuclear receptor corepressor)
- IDH1 (isocitrate dehydrogenase (NADP(+)) 1)
- IRGC (immunity related GTPase cinema)
- ITGB7 (integrin subunit beta 7)
- KCNAB2 (potassium voltage-gated channel subfamily A regulatory beta subunit 2)
- NHSL2 (NHS like 2)
- PNMA2 (PNMA family member 2)
- PPRC1 (PPARG related coactivator 1)
- RTF1 (RTF1 homolog, Paf1/RNA polymerase II complex component)
- SGCA (sarcoglycan alpha)
- SLC4A3 (solute carrier family 4 member 3)
- SPATA31A1 (SPATA31 subfamily A member 1)
- SPATA31A3 (SPATA31 subfamily A member 3)
- SPATA31A5 (SPATA31 subfamily A member 5)
- SPATA31A6 (SPATA31 subfamily A member 6)
- SPATA31A7 (SPATA31 subfamily A member 7)
- SPATA31C1 (SPATA31 subfamily C member 1)
- SPATA31C2 (SPATA31 subfamily C member 2)
- SPATA31E1 (SPATA31 subfamily E member 1)
- UBA2 (ubiquitin like modifier activating enzyme 2)
